Disease: Vertiginous seizure
Species: Homo sapiens
Database: DisGeNET, curated associations
UMLS: C0422855
Class: Disease or Syndrome

Associated genes (101):
- ABAT (4-aminobutyrate aminotransferase): score 0.30; CTD; 1 papers
- ACAT1 (acetyl-CoA acetyltransferase 1): score 0.30; CTD; 1 papers
- ACHE (acetylcholinesterase (Yt blood group)): score 0.30; CTD; 2 papers
- ADCYAP1 (adenylate cyclase activating polypeptide 1): score 0.30; CTD; 1 papers
- ADORA2A (adenosine A2a receptor): score 0.30; CTD; 1 papers
- ADRA1B (adrenoceptor alpha 1B): score 0.30; CTD; 1 papers
- AGT (angiotensinogen): score 0.30; CTD; 1 papers
- ALAD (aminolevulinate dehydratase): score 0.30; CTD; 1 papers
- ALPL (alkaline phosphatase, biomineralization associated): score 0.30; CTD; 2 papers
- APEX1 (apurinic/apyrimidinic endodeoxyribonuclease 1): score 0.30; CTD; 1 papers
- APOE (apolipoprotein E): score 0.30; CTD; 1 papers
- ATP7A (ATPase copper transporting alpha): score 0.30; CTD; 1 papers
- BCHE (butyrylcholinesterase): score 0.30; CTD; 3 papers
- BDNF (brain derived neurotrophic factor): score 0.30; CTD; 3 papers
- CAT (catalase): score 0.30; CTD; 3 papers
- CCK (cholecystokinin): score 0.30; CTD; 1 papers
- CHAT (choline O-acetyltransferase): score 0.30; CTD; 1 papers
- CHRM1 (cholinergic receptor muscarinic 1): score 0.30; CTD; 5 papers
- CHRNA3 (cholinergic receptor nicotinic alpha 3 subunit): score 0.30; CTD; 1 papers
- CHRNA4 (cholinergic receptor nicotinic alpha 4 subunit): score 0.30; CTD; 2 papers
- CHRNA5 (cholinergic receptor nicotinic alpha 5 subunit): score 0.30; CTD; 2 papers
- CHRNA7 (cholinergic receptor nicotinic alpha 7 subunit): score 0.30; CTD; 5 papers
- CHRNB4 (cholinergic receptor nicotinic beta 4 subunit): score 0.30; CTD; 2 papers
- CLU (clusterin): score 0.30; CTD; 1 papers
- ABCC2 (ATP binding cassette subfamily C member 2): score 0.30; CTD; 1 papers
- CNR1 (cannabinoid receptor 1): score 0.30; CTD; 1 papers
- CRH (corticotropin releasing hormone): score 0.30; CTD; 6 papers
- CYP11A1 (cytochrome P450 family 11 subfamily A member 1): score 0.30; CTD; 1 papers
- DRD1 (dopamine receptor D1): score 0.30; CTD; 2 papers
- DRD2 (dopamine receptor D2): score 0.30; CTD; 3 papers
- DRD3 (dopamine receptor D3): score 0.30; CTD; 1 papers
- FAAH (fatty acid amide hydrolase): score 0.30; CTD; 1 papers
- FGF2 (fibroblast growth factor 2): score 0.30; CTD; 1 papers
- FOXG1 (forkhead box G1): score 0.30; CTD; 1 papers
- FOS (Fos proto-oncogene, AP-1 transcription factor subunit): score 0.30; CTD; 4 papers
- GABRA5 (gamma-aminobutyric acid type A receptor subunit alpha5): score 0.30; CTD; 1 papers
- GAD2 (glutamate decarboxylase 2): score 0.30; CTD; 2 papers
- GAMT (guanidinoacetate N-methyltransferase): score 0.30; CTD; 1 papers
- GNB3 (G protein subunit beta 3): score 0.30; CTD; 1 papers
- GRIK1 (glutamate ionotropic receptor kainate type subunit 1): score 0.30; CTD; 1 papers
- HTR1A (5-hydroxytryptamine receptor 1A): score 0.30; CTD; 3 papers
- HTR1B (5-hydroxytryptamine receptor 1B): score 0.30; CTD; 1 papers
- IDH2 (isocitrate dehydrogenase (NADP(+)) 2): score 0.30; CTD; 1 papers
- IFNB1 (interferon beta 1): score 0.30; CTD; 1 papers
- IL1B (interleukin 1 beta): score 0.30; CTD; 1 papers
- IL6 (interleukin 6): score 0.30; CTD; 1 papers
- IMPA1 (inositol monophosphatase 1): score 0.30; CTD; 1 papers
- INS (insulin): score 0.30; CTD; 2 papers
- KCNA2 (potassium voltage-gated channel subfamily A member 2): score 0.30; CTD; 1 papers
- KCNJ11 (potassium inwardly rectifying channel subfamily J member 11): score 0.30; CTD; 1 papers
- KCNQ2 (potassium voltage-gated channel subfamily Q member 2): score 0.30; CTD; 1 papers
- LEP (leptin): score 0.30; CTD; 1 papers
- LETM1 (leucine zipper and EF-hand containing transmembrane protein 1): score 0.30; CTD; 1 papers
- MECP2 (methyl-CpG binding protein 2): score 0.30; CTD; 1 papers
- MT3 (metallothionein 3): score 0.30; CTD; 1 papers
- NGF (nerve growth factor): score 0.30; CTD; 1 papers
- NGFR (nerve growth factor receptor): score 0.30; CTD; 1 papers
- NOS1 (nitric oxide synthase 1): score 0.30; CTD; 1 papers
- NOS2 (nitric oxide synthase 2): score 0.30; CTD; 1 papers
- NPY (neuropeptide Y): score 0.30; CTD; 3 papers
- OPRK1 (opioid receptor kappa 1): score 0.30; CTD; 2 papers
- OPRM1 (opioid receptor mu 1): score 0.30; CTD; 2 papers
- OXT (oxytocin/neurophysin I prepropeptide): score 0.30; CTD; 6 papers
- PAM (peptidylglycine alpha-amidating monooxygenase): score 0.30; CTD; 1 papers
- PDYN (prodynorphin): score 0.30; CTD; 1 papers
- POLG (DNA polymerase gamma, catalytic subunit): score 0.30; CTD; 2 papers
- POMC (proopiomelanocortin): score 0.30; CTD; 6 papers
- PRKCD (protein kinase C delta): score 0.30; CTD; 1 papers
- PTGS2 (prostaglandin-endoperoxide synthase 2): score 0.30; CTD; 1 papers
- PVALB (parvalbumin): score 0.30; CTD; 1 papers
- REST (RE1 silencing transcription factor): score 0.30; CTD; 1 papers
- SLC1A1 (solute carrier family 1 member 1): score 0.30; CTD; 1 papers
- SLC2A1 (solute carrier family 2 member 1): score 0.30; CTD; 3 papers
- SLC6A1 (solute carrier family 6 member 1): score 0.30; CTD; 1 papers
- SLC6A2 (solute carrier family 6 member 2): score 0.30; CTD; 1 papers
- SLC8A1 (solute carrier family 8 member A1): score 0.30; CTD; 1 papers
- SLC8A3 (solute carrier family 8 member A3): score 0.30; CTD; 1 papers
- SOD2 (superoxide dismutase 2): score 0.30; CTD; 1 papers
- SST (somatostatin): score 0.30; CTD; 3 papers
- SSTR2 (somatostatin receptor 2): score 0.30; CTD; 1 papers
- CDKL5 (cyclin dependent kinase like 5): score 0.30; CTD; 1 papers
- SYN2 (synapsin II): score 0.30; CTD; 1 papers
- TBCD (tubulin folding cofactor D): score 0.30; CTD; 1 papers
- TCF4 (transcription factor 4): score 0.30; CTD; 1 papers
- TRH (thyrotropin releasing hormone): score 0.30; CTD; 2 papers
- TSC1 (TSC complex subunit 1): score 0.30; CTD; 1 papers
- TSC2 (TSC complex subunit 2): score 0.30; CTD; 2 papers
- SLC30A1 (solute carrier family 30 member 1): score 0.30; CTD; 1 papers
- MPDZ (multiple PDZ domain crumbs cell polarity complex component): score 0.30; CTD; 1 papers
- NRP2 (neuropilin 2): score 0.30; CTD; 1 papers
- SIGMAR1 (sigma receptor chaperone 1): score 0.30; CTD; 1 papers
- PNKP (polynucleotide kinase 3'-phosphatase): score 0.30; CTD; 1 papers
- GHRL (ghrelin and obestatin prepropeptide): score 0.30; CTD; 1 papers
- RBFOX1 (RNA binding fox-1 homolog 1): score 0.30; CTD; 1 papers
- CNNM2 (cyclin and CBS domain divalent metal cation transport mediator 2): score 0.30; CTD; 1 papers
- PLPPR1 (phospholipid phosphatase related 1): score 0.30; CTD; 1 papers
- SLC17A7 (solute carrier family 17 member 7): score 0.30; CTD; 1 papers
- SLC12A5 (solute carrier family 12 member 5): score 0.30; CTD; 1 papers
- MIB1 (MIB E3 ubiquitin protein ligase 1): score 0.30; CTD; 1 papers
- PIGM (phosphatidylinositol glycan anchor biosynthesis class M): score 0.30; CTD; 1 papers
- HCN1 (hyperpolarization activated cyclic nucleotide gated potassium channel 1): score 0.30; CTD; 1 papers
